Compound: COMPOUND 30 [PMID: 37057760]
Species: Homo sapiens
Database: DGIdb

Targets (7):
- HDAC10 (histone deacetylase 10): inhibitor; GuideToPharmacology
- HDAC3 (histone deacetylase 3): inhibitor; GuideToPharmacology
- HDAC6 (histone deacetylase 6): inhibitor; GuideToPharmacology
- JAK1 (Janus kinase 1): inhibitor; GuideToPharmacology
- JAK2 (Janus kinase 2): inhibitor; GuideToPharmacology
- JAK3 (Janus kinase 3): inhibitor; GuideToPharmacology
- TYK2 (tyrosine kinase 2): inhibitor; GuideToPharmacology
